Transcription factor: STAT2 (signal transducer and activator of transcription 2)
Species: Homo sapiens
Database: ChEA3 tissue library, muscle
Content: genes co-expressed with the factor in samples of this tissue

Co-expressed genes (300):
GNS, PTGFR, DPYD, SHFL, EVC2, EVC, SCARB2, BTN3A3, HEXB, GCNT1, IFI16, MVP, LAMP1, STAT6, UNC93B1, PARP4, CTSO, IRF9, LPAR1, CCBE1, XPC, CYBRD1, RP11-100G15.7, C1RL, CREBL2,
CAPG, MAP3K12, LAYN, RAB8B, B3GNT9, DHX58, IL10RB, TWIST1, SNX33, TWSG1, HLA-A, ATP8B2, RETREG2, TXLNA, NIPAL2, CD63, SLC2A10, PLEKHO2, TK2, SCPEP1, CLMP, TBC1D2B, SLC44A1, ANKRD13A, UBA7,
PPM1M, C1R, KLHL36, UBE2L6, PXK, WASHC2A, GASK1B, MXRA8, VGLL3, B2M, CTTN, FKBP9, APH1B, RBPJ, GPR176, CEP164, HRH1, LY6E, OSBPL5, SOAT1, GREM1, GALNT5, CSF1, LTBR, IFIT5,
EXOC1, SMARCD2, SECTM1, TBC1D5, SYT11, HSD3B7, ERMAP, CYP2U1, DNAJC14, MME, APPL2, TRAM1, WASHC2C, MMP2, SLC15A3, DSEL, CD109, RECK, SLC9A9, WASHC4, SLC9D1, KANK2, SPART, CNOT12, ADM,
TTC7A, DSE, HS1BP3, MAN2B2, OLFML3, GPNMB, NIBAN2, TRADD, ADAM9, WDR19, JADE2, C1S, TMEM248, CHN1, KDSR, APOL1, SLC25A43, SPTLC1, RAB29, EHBP1, HLA-E, IRAK4, PRKD1, PYCARD, ABHD5,
SUMF1, CALHM2, CTSL, ZNFX1, AKR1C1, ALDH3B1, ANTXR2, HPS3, TNS3, MYO1D, VPS41, TMTC1, AOX1, TGFBR2, NUDT18, MAP3K5, TRIM34, C14orf132, TMCO4, SEC22C, NFE2L2, VPS4B, HOXA2, LGALS3BP, ITPR3,
CNP, EIF2AK4, FAM111A, ARHGEF28, TMEM123, CD68, TNFRSF1A, CAMK2N1, RRAS2, RND3, PRNP, TMEM43, GAL3ST4, SNAI2, C6orf89, LGALS3, OSBPL3, GBA1, GSDMD, IQGAP1, PSEN1, DZIP1, MOXD1, ADH5, ANKRD28,
SMIM43, FAM114A1, TMEM47, CRTAP, SLFN5, FAS, CBLN3, ITGB5, SERINC3, PRSS12, RIPK1, LRRN4CL, NFATC4, MYOF, CYTH3, S100A6, TIMP2, ZNF229, ADAM17, SLC66A3, CLDN23, DDR2, NIPAL3, RP11-686D22.3, TMX1,
EDEM2, SAR1A, DOCK1, FOXQ1, TRIM5, PANK2, ATL3, MDGA1, MRGPRF, PLPP3, ARHGAP12, SNX18, LMNA, GLYATL2, MOB1A, PHF11, C2, ATP6V1A, TPST1, ARB2A, TM9SF1, ANO7L1, AC090094.1, ANKIB1, TBC1D19,
CTSA, SWAP70, TRIM21, NUMBL, XG, PRDM8, MRC2, CCDC89, LRP11, IL1R1, VEGFC, SPON2, TSPAN4, FGFR1, RARG, COMT, RAB23, SFXN3, ROM1, TRAM2, ADAM33, SNX14, PLSCR1, YPEL4, WDR11,
VILL, CTSK, PIK3IP1, IFI35, PARD3B, PDCD4, TWF1, TCF21, ELF1, CD44, MR1, NAGLU, ANKDD1A, GBP3, ACAP2, FUCA2, BASP1, VANGL1, ELL2, CHD3, DAB2, TBC1D16, ANXA4, SUMF2, BTN3A1,
NBPF3, UBE2D3P3, GJD3, APOL2, TSPAN5, TIPE3, ZNF815P, ARHGEF18, PLCD1, RPS6KA2, DHFR2, PODN, DDB2, RTP4, MICALL2, BICC1, CORO1B, STK17B, SLFN12, ARAP1, GLMP, SRPX2, VAT1, HPS1, CDC25B
